Organism: Homo sapiens
Source: Harmonizome dataset KEGG Pathways
Set type: pathway
Association: protein-pathway associations from curated pathways
Measurement: association by literature curation

Genes (9):
- HMGCL (3-hydroxy-3-methylglutaryl-CoA lyase)
- OXCT2 (3-oxoacid CoA-transferase 2)
- HMGCS1 (3-hydroxy-3-methylglutaryl-CoA synthase 1)
- BDH1 (3-hydroxybutyrate dehydrogenase 1)
- ACAT1 (acetyl-CoA acetyltransferase 1)
- ACAT2 (acetyl-CoA acetyltransferase 2)
- BDH2 (3-hydroxybutyrate dehydrogenase 2)
- HMGCS2 (3-hydroxy-3-methylglutaryl-CoA synthase 2)
- OXCT1 (3-oxoacid CoA-transferase 1)

Gene set: synthesis and degradation of ketone bodies
Link: http://www.genome.jp/kegg/pathway/hsa/hsa00072.html
